Organism: Homo sapiens
Source: LncTarD

Positively regulated targets (1):
- PI3K-110alpha: Ovarian cancer, interact with protein, prognosis;cell invasion(+);cell migration(+); PMID 33668685

Regulator (lncRNA or gene): PRKAR1B-AS2 (PRKAR1B antisense RNA 2)
